Organism: Mus musculus
Source: miEAA, miRPathDB GO Molecular function mature

microRNAs (13):
mmu-miR-3087-3p, mmu-miR-1983, mmu-miR-412-3p, mmu-miR-141-3p, mmu-miR-3097-5p, mmu-miR-129-1-3p, mmu-miR-1b-3p, mmu-miR-3470b, mmu-miR-3110-5p, mmu-miR-129-2-3p, mmu-miR-471-3p, mmu-miR-5125, mmu-miR-200a-3p

microRNA set: secondary active transmembrane transporter activity
